Organism: Homo sapiens
Source: Harmonizome dataset Heiser et al., PNAS, 2011 Cell Line Gene Expression Profiles (part 2 of 2)
Set type: cell line
Association: gene-cell line associations by differential expression of gene across cell lines
Measurement: gene expression by microarray

High expression, continued:
NR1H4, LSM14B, RRAGA, BET1, EBF3, RAB13, TMEM132C, TIGD6, MYL6B, RAB2B, NDUFB11, EIF3E, RAB11B, GAGE10, SGCB, GNAT3, ZBTB9, GPR180, ZNF540, ANXA2P1, LIMS3, CCNJL, ZNF208, MRPL12, CLDN11,
SFTPA1, OBP2A, TBC1D10C, AP2A2, MYO9B, SSX1, PCDH10, TRPC4, COL1A2, LRCH2, OR7E125P, SDCBP, TRIM16L, EPHA4, PLAT, PRPF18, POT1, SPAG9, PRPSAP2, PLA2G1B, ZFP64, PTAR1, FBXL12, RABIF, OR11H1,
ZNF91, PYGO1, TMOD2, SNRPA1, TBX2, CNOT8, DEFT1P, FKBP1C, TAF1B, SIRAL1, TBC1D19, CRHR1, RAB11FIP5, SCN1A, TGM4, ECSIT, FSD1, MAGEA10, ATP5F1E, MYO9A, RPS6KB1, ZNF580, IL32, GLI3, GLCCI1,
STK11IP, RFXANK, PGM2L1, SMC5, BIVM, DNAJB14, MYO1G, GMNN, CDK5, ZFP1, GPATCH1, NDUFS6, TBL1X, MSX1, CHST6, TMEM14C, FKBP8, HSPA2, TRIP12, ZNF511, FIGN, NFE2L2, CAP2, SDC4P, CYP27C1,
PCDH11X, COL15A1, H19, CNIH3, HSF2, CENPL, PSTK, CYP2A13, APOBEC3F, MAGEC1, RFESD, CS, FSCN2, TTC27, ELAVL1, KCNH1, KIF5A, QPCT, HACD3, ZNG1B, SUMF2, CERK, TMEM145, CRTC3, HSP90B1,
ATP9A, COX7C, RWDD1, PPBP, DEFB115, PRAMEF2, PSMB10, ZIC5, ATG9A, TCF19, SLC30A4, LRFN1, SH2B3, OR10G2, LBP, HNRNPA2B1, PRR4, CSRP2, RASGRP3, REEP1, CCL3L1, FBXL2, MS4A1, FAM32A, CSH1,
HLCS, HAPLN3, LRFN5, GUSBP1, IQSEC2, TNFRSF9, CBX3, SMURF2, GPR42, ACBD3, RAE1, PTPN5, ANKRD10, TRIP13, STT3A, OR6C70, TBCD, BRIP1, DLK2, CBX1, MRTO4, RNF181, PIN1, FAM120A, MEIS2,
GAGE13, CNTFR, RP2, BTN3A2, HTRA2, LSM8, OGFR, DEFB117, GMPPA, DNAJC3, ZC3HC1, TRBV5-6, CCN3, BMP8B, USP36, PRM2, ASAH2B, PCDHA3, USP44, PTPN14, RPL36AL, PRDM15, PSMA4, ANKMY2, EMX2,
TMEM64, PARP1, NDUFA2, SP4, RBM12B, PRAMEF14, HSPD1, PNO1, GRPEL2, LARP1, ORM2, LSM3, ZNF791, MRPS30, LCN1, DPYSL5, ARL6IP6, CNTN5, MAP7D1, PRDM16, NUS1, MCM6, RPL9, SIPA1L3, ATP6V1F,
GALR2, MAMDC2, BCORL1, ZNF711, KLHL23, TNC, FBXO5, RAC3, FTO, TBC1D9B, OR1F1, DSEL, LHFPL2, SLIT2, SFXN5, GEM, DEFB114, SCGB1C1, FBXO36, PRKX, TMEM70, COX17, KLF15, XTBD1, NR3C1,
ANAPC1, NDOR1, TCTN3, HOOK3, PDIA4, LILRB5, PSMC3, KPNB1, ST8SIA4, THG1L, ATP8B4, CISD2, PTCHD3, EPN1, TBP, ELOVL4, ASAH2, CCDC80, EDIL3, FASTKD4, HMG20A, OR51B5, ENTPD8, AHNAK, KPNA4,
ZFY, HOXC12, IGLV3-1, NOC2L, ATAD5, TNIK, PBLD, BZW1, OFCC1, HERC2P2, TBC1D3P2, RO60, VPS8, ZNF573, KMT5C, ATF7IP2, SPINK2, ARC, PILRA, SUV39H1, SULF1, CDR1, UROS, TCF7, SMPX,
MAN1C1, HOXD11, RUSC2, ADRA2C, FIBP, TP53BP2, STON1, TRIOBP, CCNI, PRKRA, RALY, RPS2, SELPLG, TAFAZZIN, SPAG11B, HADHB, FIZ1, WWC2, SEZ6L, ATP6V1E2, MRPL3, PSMD4, SLC25A29, RFPL1, PPP1R2,
SCUBE3, RNASEH2C, NDST4, SLC17A8, PURA, ZCWPW1, FRMD5, TREML4, STK36, MAP1B, USP26, CAPZB, XRCC6, MYCBPAP, PFKP, EBF2, SKIC8, DISP3, ZNG1E, TCEAL9, ZRANB1, LRRC37A, RPL34, AP1M1, RBM11,
PIGP, EIF3B, EVI5, ZNG1C, MICAL3, CRYGD, USP6, CD300E, CFL2, BTN2A1, DEFB116, GPNMB, PDE9A, RCCD1, DNAJC6, PARG, GLIPR1, UGT2B28, RPS4Y2, CLCNKA, FZD7, MPDZ, PSG8, RXYLT1, PCDHB16,
THAP5, TRAM1, NLGN1, TSPAN17, EIF2S2, DNM1L, EVI2A, ZNF22, POGLUT3, TIMM44, H2BW2, POLR2K, PLEKHH2, NCR2, LHX5, TMEM181, PDZD7, CDON, LAMP1, APIP, OR5J2, IGLV2-23, GNA12, CHRM2, PDE7B,
ZNF250, RPS27A, CFDP1, SNX6, ALKBH5, METTL6, THUMPD3, UBQLN2, NT5C1A, RASGRP2, NFKBIB, TIMM17A, PDGFRA, COL6A3, CDH18, COX7B2, NR1D2, RAB3B, ADAM9, ADI1, UQCRH, UGT2B11, CCDC66, NRP2, APBB3,
CDKN2B, SMAD6, ZSWIM2, COL27A1, THAP1, RBM39, CUEDC2, LRRC37A2, PHACTR1, KLHDC8B, SNX7, TUSC1, TCF24, PTMA, ST3GAL6, NCALD, RPL23A, DSN1, ST6GALNAC3, RANBP6, UBE2W, TATDN3, NKX3-2, CDKN2A, SDHD,
TLCD5, ATP1A3, EID1, SLC45A4, PLB1, LIMA1, ADSS2, UBE4B, PCSK7, SP3, PPP2R3C, SLC9A9, SYNCRIP, TMEM183A, PTTG1IP, UBE2E1, CDK6, DRAP1, FAM9A, OR6C68, DAZL, ALG2, FAM89A, PLCB4, CBR3,
KCTD10, GLRX2, UBIAD1, TRIM47, ATM, MC2R, CAMLG, MYL7, PIP5K1C, FAM9C, ADM, CAPN5, ANKRD31, RABL3, PEX14, FANCE, EFEMP1, LARP6, GNA11, SLC35A5, U2AF2, GNPAT, YIPF5, PSME2, SNRPF,
HEY2, RBM7, SLC38A5, CDH2, NDFIP1, HSD17B11, MAGEA3, RPLP1, ADH1B, P2RY11, ZBTB12, CLK2P1, NFIX, MND1, MORN2, NANP, COPS8, DEPDC1, PANK2, LST1, CCDC102A, TARS1, XAB2, FOXH1, HPCAL4,
KRTAP5-2, SSU72, MCM8, SCP2, RNF145, MED13L, ZNF792, PAIP2, ZRANB3, CCDC88A, RABEP1, MUC6, RWDD2B, COX6A1, TWF1, GARRE1, KHSRP, WFDC10A, DTX3, RPA2, ZFP37, TYW3, DOCK1, RNF182, LRRC58,
NAV3, OR3A1, PCDH11Y, TRAPPC4, PIGX, KIF4B, TNS2, GNLY, HRNR, ZNF625, PHF23, PTCD3, CDCA7, ADSL, FHL3, HEATR1, ATP13A1, COX10, NAT14, KALRN, ADARB1, ATP1B2, TBCA, TANK, CSNK1G1,
DDX18, CLASP2, CGB7, SPAG16, OR56A1, LRRTM3, CSNK1A1, WWC3, GTF2B, NUP50, WDR4, PLCXD3, CYB5B, GAGE12C, PDE4DIP, MTX2, AURKA, MBOAT4, SDCCAG8, MAN2B1, RER1, GARS1, TUT4, STK16, SDC3,
RNF111, SUCLG1, TNFAIP2, CCDC85A, MBNL2, LARS1, GGH, KRT33A, IL15, NDUFB9, APOL1, OR5C1, SFTPD, OR10G4, SDAD1, LRP1B, MARCO, SMARCAL1, APOL2, ZNF195, KCTD21, DUS3L, TUB, HSD17B6, OPN5,
ENC1, IBTK, CCDC82, ACTN1, CNR1, NBPF6, WDR43, SPC24, PLAA, FNTA, HCN3, ARMC6, ADGRL1, ZNF436, RASL10B, PTGFR, GNB1, TTYH2, MAST2, POM121, TP53I13, ZNF343, JPT1, PABIR3, ZNF23,
OR51H1, NAP1L5, IMPA1, FGFR1, PRKY, CIAPIN1, VPS25, BLTP1, VKORC1, R3HCC1, CLCNKB, EPDR1, RHOC, LRRC15, S100A10, CTAGE6, MCM3, FCGR2B, FXYD6, ARHGAP28, FEZF1, FGFRL1, PAK2, RPL6, HUNK,
HM13, STAM, ING1, S100A13, PGBD1, TOP3A, REV1, OR10J1, RMI1, ANGEL2, FKBP14, RIPK4, ZNF32, ST8SIA2, CACHD1, RNF169, GCNT4, FIGNL1, RNF146, CBX2, ZNG1A, PTMS, EIF3J, IL6, SHC3,
RNF113A, LY6K, ENAH, OR6C6, PPIH, SULF2, FBXW4, SLC35E2A, RGS9BP, IWS1, OR10G7, DIDO1, PRDM1, HELZ, FOSL2, THAP9, CALHM6, NFYA, COL8A1, RIDA, POU6F2, RFC1, GBP7, TGFB2, ARHGAP23,
H2BC9, SF3A3, SSBP4, IGLV8-61, FOXK2, TNFRSF6B, STOX2, GTF2IRD2B, CAPZA1, BPNT2, INSL3, CRYZ, MED10, GAP43, BNIP3, CAP1, SCML2, MAP3K14, NPM1, PTBP1, OSMR, SHLD2, EIF2B3, GAS6, ARMCX6,
NCAPG, ZNF2, LYPLA2, SEC23A, CADM2, ENO3, CHST10, MFAP3, KAT14, PCCA, ATAD3B, ZNF248, EP400P1, EPHA6, MARVELD1, ADGRL2, IPO9, SNX19, TPP1, CDKN2C, GOLGA7, RBM8A, DEFB118, ZNF555, COQ2,
SET, HMGB2, ROPN1L, CUL7, SMC1A, ZNF677, NRTN, TEAD1, CD1B, MYCNOS, MICAL2, GTF2IRD2, CCL19, SLC26A11, POP5, NUDCD2, POLR3H, ALKBH3, USP7, SETD3, LDLRAD1, GLS, SLC12A9, PRKAR1A, KRTAP21-1,
INTS1, STX10, CLYBL, EIF2AK4, ZNF581, WDR44, TRHDE, TCFL5, EIF4G3, DUSP8, TRUB1, KYAT1, TM9SF2, SIRT7, TRNT1, SHROOM1, MBTD1, WDR25, RWDD3, KCNH5, NIN, RPP40, MARCKS, SIX2, RNASE10,
UBE2D3, NRG3, FAM78B, ZFP3, ZNF444, ZMYM3, POLR1F, PITPNA, OLFM1, NUDT22, KLHL27, RC3H1, ZNF607, PHYH, SERPINE2, NAP1L4, UQCRQ, GPR12, DIXDC1, PLEKHA5, RNF170, CABLES2, GALM, THAP8, CFHR3,
PHF1, NECAP2, KIAA0753, OR8B3, LILRB4, TIMCC, PPM1E, MALT1, MRPL58, KRT33B, SNX25, PMFBP1, LCE3A, NGRN, DHPS, COMMD6, VGLL4, TCF7L1, JUN, SERPINB6, SBDS, OR4C12, YTHDF3, CAPN2, ARL15,
CNN3, PTGFRN, EIF5A2, OR1L8, SLC9D1, HIP1, TOM1L2, PPP4R3A, LRP12, TANC1, CAV1, TBC1D1, HYLS1, SERPINA2, ATP6V1E1, TIA1, NRIP3, ACVR1C, IKBKG, GEMIN5, WASHC3, LIN9, HOXD4, CYP1B1, STIP1,
STRA13, OR4A13P, WDR47, MAF1, ZDHHC19, CXCL11, SPIN2B, SSX6P, TATDN2, SERTAD2, SPOCK3, EHD2, CCNK, OR52N2, RNF126, APOC1, ANAPC2, DYNC1LI2, NPNT, PAFAH1B2, RAD51, TCP1, ANLN, RAB34, HDAC9,
LSM6, YTHDF2, ERCC8, EIF4B, PIP5K1A, RANGRF, NUP160, XPOT, MAP7D3, SAAL1, SNTB2, NEUROG2, ACTN4, ATF7IP, SERBP1, CYP51A1, PAM, LRRK1, PLEKHG2, NMI, KRTCAP2, PLK4, CGREF1, LDHA, GNL3L,
PLK2, MRGPRX4, RNASE12, RPS13, ATP8B2, KCTD11, PIGK, CKS2, FAM50B, IFNA16, FABP5, BTRC, LRRC27, SLC30A9, RFC4, CDC26, DDX10, RPL11, ARL10, CKAP2L, XIRP2, RAVER1, KLF14, DDX59, STK17A,
CCDC90B, LRRFIP1, RAB27A, SMURF1, ZNF784, TRIP10, OR10W1, USP43, NCOA5, FXYD5, RCOR3, SUPT16H, MAPK9, SPCS2, CNOT6, ZYX, IGKV1D-42, LCE1E, MOCS3, FYTTD1, BBS5, KCNE1, CAV2, PSIP1, RPS23,
DPY19L4, SNX15, FAM133B, LBR, RCN2, CCDC59, GHRL, DDX50, MSN

Low expression (2057):
ANP32A, B2M, SPG11, FBXO33, PSPC1, SLC19A2, STAG1, NCK1, CNOT6L, MED16, ZNF45, MARCHF7, NME7, BLZF1, DMXL1, ZMYM2, MYH9, KLHDC4, CHMP6, ADAM2, ZMYM5, H1-0, ATP1B1, F13B, PSMD5,
DEDD2, NEDD4L, SUPT5H, OR51F1, VAV2, LNX2, POLR3E, PRR14, OR52R1, FYCO1, CRISP1, GARIN6, KCNJ14, PRDM14, PKD1L3, AMMECR1, NLRP8, APLP2, ACY1, SCAF1, CST7, BTK, PNKP, XKR3, SACM1L,
ZNF526, PRDM10, NR1H2, VASP, CCDC97, ZFP36, WDR90, BRDT, MBTPS1, FIG4, MON1A, SLC25A31, SLCO1B1, TENT2, DAG1, FGF14, TM7SF3, ZDHHC23, PHKB, TULP2, PTPRC, MCAT, LONP2, PLXNB2, KRT28,
FDFT1, PPP1R13L, MYO3A, KCTD4, MMP27, NOC4L, BARHL1, PMP2, ZBTB45, ZBTB7A, DEFB1, COQ8B, OR5A2, COASY, OPA3, ZCCHC2, IGFL4, RSPO2, OR10A7, RANBP10, PTPN23, PLS1, ARL6IP5, TRAT1, MAG,
VRK3, WFDC8, PZP, PDE1B, RNASE9, PFKFB4, GPHN, FBXO15, RASEF, LRSAM1, CALR3, STAB2, AP1M2, ABHD12B, AKT2, ARL11, MAGI1, FUT2, UNKL, NETO1, MCF2, CTNNB1, CACNG1, HDDC3, DSC1,
LRRC8B, SYCP3, RAD50, ZDHHC7, SGMS1, HOXB1, NEK4, PCBD1, CCDC87, LIM2, GPHB5, OR8K5, PTGR3, ERRFI1, CHAD, ZNF786, SCN9A, PCK1, LDAF1, CSNK1A1L, LZTFL1, NCKIPSD, FBXL14, DYNC2I2, TAGAP,
NCKAP1L, SMPD2, ABHD5, MVD, PRKD2, CSRP3, TAT, PARD6A, MEP1B, PIGN, IL19, NDFIP2, MAF, WIF1, PRKCH, ZNF283, LDHD, SH3GLB2, GCNT1, COMTD1, CMTM2, FCSK, NME3, TPD52, DSCAM,
CMAS, KRT39, DENND4A, ARHGAP27, CDADC1, FOSB, WWOX, NXPH1, TRPM1, PLA2R1, DSG4, GPD2, GCH1, ANKS1A, BIK, APEH, DCC, SPATA22, THTPA, ZNF600, SERPINB13, SPATA9, ZDHHC24, NOL4, SPATA16,
L2HGDH, MPZL3, KCNQ3, TBX22, PSKH2, CDH19, HAL, UPK1B, ADRA1A, PAX1, KRTAP17-1, TMC1, PTPN6, DACT2, RNF39, ASB7, OMA1, LRRC34, TMTC2, PLEKHA7, MYBPC2, CA10, BCL3, PRRG2, SETD6,
XRCC1, PLD4, CSTL1, CD180, SCNN1G, OR8B4, PANX3, SLC22A8, P2RY13, MAB21L2, DUOXA2, OR5T3, UMODL1, SLC44A1, AMPD1, L1TD1, OR52A1, OR4S2, DYNLRB2, TNFSF12, TGM5, PDX1, SPATA2L, ATP6V0D2, SLC2A8,
GORASP1, CD6, RELCH, NRAP, ADGRD1, XKRX, APBB1IP, STAC3, OTUD6A, PRDX2, CTNNA1, CTDP1, COX4I1, ZNF619, ETHE1, GJB7, MPP7, OR9A2, ZFYVE16, NEK5, SLC24A5, TBC1D17, ITPKC, NLRP13, IL9,
CDH26, KLRC4, PPFIBP2, ELF1, MKNK2, ZP2, KIAA1217, PPP5C, SMARCA4, TRPC5, SPO11, APCS, STMN4, HORMAD2, GPT, CD19, SS18L2, IFNW1, ABI1, PIH1D1, RPH3A, ITPR3, HSPB9, EXPH5, TENT5D,
ZNF620, CDCP1, SAMD10, ZMYND12, MED29, HCK, SVOPL, IZUMO1, SLC27A5, CLEC9A, GNPTAB, LRRC36, DHX34, NLRP12, FTHL17, RNF183, TNF, ARRDC1, OR7A10, KRTDAP, ZNF574, SYT10, F2, BCAT2, GEMIN7,
EML2, SLC13A1, MIA, TEX101, PPCS, CDH16, OR5W2, CYB561D2, SSTR1, SERPINH1, ACBD5, TMEM182, ZNF227, NRIP2, CR2, GABRA4, FBXL22, OR8D2, BPESC1, DIAPH2, FAM131A, SPINT1, CHAT, LHCGR, KERA,
EHF, CFD, CMTM5, ZDHHC1, NKD1, NXPH3, DMGDH, CCL16, NPAS4, EGR3, IKZF2, NTSR2, RETN, RETNLB, GLYATL1, ZNF649, KLHL10, TMED6, TRIM46, HSPB2, ECE2, TCHP, PRKCQ, SIRT6, SPON1,
FSHR, PRTFDC1, SETDB2, ABCC12, KRT82, WWP2, SELENOW, NOTCH1, CDH7, DEDD, SLC5A1, TRPM6, RGS6, NR4A2, CCDC6, B3GNT6, KRT36, MZF1, ACRV1, NFATC4, BICRA, RAX, ARHGAP45, TSGA10, KRT40,
TFAP2D, LDHAL6B, MBNL3, RREB1, CHMP2B, SPNS3, VPS35, CYP2B6, VMO1, ANKFN1, ADGRE3, PLEK, LRP2, TECTA, DEF6, RNF144B, MON1B, ERMP1, TMPRSS11D, AIFM3, ARRDC3, TAC1, SCEL, TGM1, CLRN3,
RAB14, PKN3, SERPINA12, VDR, AVP, AADAC, ACSBG2, LRRC52, FOLR2, OR2L13, DBP, EXOC6, LIPE, TGFBRAP1, CTLA4, SPI1, IKZF4, GADD45G, PROZ, GYPA, DRC4, CST8, AZU1, GAST, C5,
FGL1, ORMDL2, CCDC24, KIF21A, IGSF9, NME6, TPD52L1, CCDC17, LIMD1, ZNF774, GALNT8, ERBB3, KRT7, MYO1D, ACE, MS4A5, MTHFSD, TTR, ZNF276, ATOH7, OLFM4, QARS, ADIPOR2, HOOK1, WFDC1,
VAMP8, ATP6V1A, NOXA1, CCL20, TBC1D8B, PIWIL1, SERPINA5, MYOT, SCGN, CTCF, PACSIN1, MREG, KRT73, SAMD7, CDC42SE1, ZNHIT2, SLC26A5, BBC3, PPP2R1A, MS4A10, MIOX, CCDC60, HSD17B8, AKNA, TNMD,
ABCA4, MRPS35, HTR3E, SLC13A5, FPGS, KRT85, SLC33A1, OR6Q1, KLRG1, KCNJ12, PAX4, IL2RB, SBNO2, ACTRT2, FGD4, SQOR, CLSTN3, PKHD1L1, USP21, PKP3, CHST13, TPH2, CRB3, NRK, GOLGA4,
MYO6, RPGRIP1, SIGLEC12, CNDP1, RPA4, MAP3K8, PTK2, KLK4, PDYN, OR8D4, MVK, LRRC46, ZNF304, SLC33A2, APOF, IFNG, NPDC1, GNAQ, PTH, GPT2, EML5, FOXR1, FABP2, SHKBP1, ATF6,
UBE3B, AGXT2, SLC12A1, TEX13B, GRK7, FNTB, BLK, RNF123, SMOC1, DCAF1, STK33, IL21R, SLC27A2, SMARCC1, IL5, GPR25, CFAP52, B3GNT7, GNG13, FCGR1A, IRX3, MGST1, MBD3L1, IL18RAP, ARF6,
GRHL1, GAS2, GPRC6A, SLC26A3, TRAPPC2L, SEMA4B, SLC22A13, OTC, TEP1, CPEB3, CDH17, NOS1, DNAH9, MYO5C, PLXNB1, TBL1XR1, MPZL2, PARS2, ELAVL4, BTNL2, CDCA7L, FGG, USP54, AKAP11, ADGRG7,
LYZL6, SFN, PIK3C2G, ARFGEF2, TYR, SLC12A3, SLC15A1, RAD54L2, SPP1, IRF2BP1, TAF1C, LEP, FOXR2, BORCS5, IGSF22, ZNF804B, VAMP5, PROX1, LUZP4, ERCC1, TMEM105, NPR2, PELI3, MAPKAPK3, CLDN7,
SLC29A2, LYVE1, GYS2, SLA, RBM19, AP2S1, SLCO2B1, ABCA7, ITPR1, ICAM4, TMEM141, CNOT1, HAS1, STOML3, P2RX3, TRIM69, LGALS8, TREH, HIPK4, HDC, HHATL, OSBP2, CPNE7, GAN, RYBP,
AQP10, KIF9, EVX1, ALDH1A1, G6PC1, GJB5, GABRP, EDNRB, MYO7A, MMP3, PCK2, ITGA2, PTPRD, DCT, HSDL1, TNFSF18, CABP4, MED25, KRT78, TSFM, ZNF552, DSC2, SLC28A3, SIGLEC15, ATP6V0E2,
NAPA, PYM1, ARMC3, CTSG, ABCB1, AP1G2, GATA1, ARHGAP30, CCDC9, SYT9, KLHL18, ABCG5, IQUB, ADAMTS4, POLR1G, TMEM106C, CDK9, P2RY2, ANKRD11, YIPF2, DNAJA2, ACSBG1, USH2A, PLAAT5, GDF3,
SKAP1, FMR1NB, CCDC125, PON1, ZNF524, NSUN4, MANSC1, ACE2, PKP2, IL2, IRX6, SLC41A3, SPTBN2, IFNA5, IFNK, PLEKHN1, BLVRB, PRKG2, TRPT1, TBX10, DHH, UNC13B, FAM117A, PTK2B, PIWIL3,
FCAR, LRP5, GABRB1, SLC7A9, KCNA4, RTN1, PSD4, RXFP2, PAF1, TNFSF11, LHX3, BAG3, CIAO1, SORL1, SACK1F, IMMP2L, CDC42BPG, FBXL8, GHRH, SLC5A8, PISD, LRRC61, AMHR2, GARIN3, ST14,
ZNF664, KBTBD6, SLC6A2, PRSS8, PFKFB1, ADH4, RAB25, LRBA, DNM2, SLC30A10, RBMXL2, GSK3A, DNAI7, ASB12, GFOD2, PTF1A, ADAM15, RAB3IP, CRP, CCL17, TMC2, CCL22, TEKT2, GABRG3, CLDN5,
NFRKB, C4BPB, PHOX2A, LRRC8D, BMP15, UPB1, CBLIF, OR6S1, ANXA7, DEFB127, USP20, GPRC5A, LEMD3, SLC23A1, LRRC9, HPN, MBD2, CCNP, DHRS9, OR4X1, GALNT3, SPEN, SLC5A11, NMB, FXYD3,
EPS8L2, CAPN6, MAPK3, PLEKHG6, GABRG1, EMP2, ABLIM1, BAG1, CST6, ESX1, DCP1A, KRT2, PGAM5, MMP20, DLK1, CNKSR1, CD5, TSPAN16, ELL3, SYTL4, LCN9, ANGPT4, CYP2J2, ZNF710, SPCS1,
ZNF474, RAB17, CLEC1A, SPACA4, ITGAM, ZDHHC12, PALS1, ST3GAL1, VWC2, GPR173, MRPS31, CYFIP1, TACR3, ATP4B, AFF1, MST1R, DNAI1, HSPH1, NUP210L, GPR6, TBX5, PIH1D2, SCNN1A, KCNF1, CPNE9,
PRNT, PRKCD, AMPD3, NPFFR1, TMEM176B, CLEC7A, KRTAP8-1, ZNF397, ZPBP2, ZNF219, LRRC31, PTGES2, SEMA3G, QRFP, CDH3, GRHL2, GATA3, SLC26A9, POU2F1, ASZ1, CETN1, SP8, PATJ, RALGPS1, GNG3,
PRSS36, EOMES, ZNF185, GPR65, CRYBB1, SPTA1, DNAJB7, NFIA, CD27, OVOL1, CYP26A1, MRO, SCGB3A2, ZNF576, SORCS1, DDX55, ALAS2, GRIK5, P2RX1, ARHGAP20, SAP18, SLC22A9, P2RX2, IL33R, GUCY2C,
OR8S1, TNK1, ABHD8, CRYGA, NEUROD4, CITED4, CD2AP, TRPV4, IL1RAPL2, SLC25A26, GSR, CIDEA, EHMT1, SEC23B, RASGEF1B, EPHA1, REPIN1, RNF6, SLC6A19, POU2F3, CLC, PITPNM1, CPA6, HJV, SBSN,
ARR3, TRIM35, PPL, NCF4, TLE3, CHMP4C, PHLDB3, TDRD1, APOB, HEPH, ALS2CL, OR51G2, CTNNA3, CD4, ATP12A, SULT2A1, PAK5, TECTB, MYO1H, NDUFA10, SEC22C, ZNF213, ESAM, LRRC19, FOXN1,
ALG5, LYPD5, OR52E4, SETD2, KCNS3, TACR1, PLEKHA6, BRD1, AKTIP, SPINT2, F11R, HR, PROM2, NTHL1, P2RY4, ZNF165, TMEM129, CLEC2A, KIAA0040, SI, MARK4, OR1J4, KCNN4, CLEC14A, CTSW,
ZCCHC3, ZSCAN22, TKTL1, LRP11, TIGD2, ACTL8, GSTO2, TOMM34, MCCC2, TPO, DPEP1, GALR1, ESR1, RAPGEF5, PEX5L, HOOK2, RGSL1, SYNGR4, DRC2, TDRD9, PHOX2B, METTL27, TNFRSF11A, GRIK1, FHL5,
FPR1, OIT3, NELL1, PAK3, HES7, RASGRF1, CTNNA2, USP4, ABCC13, IVD, SULT1E1, MLXIP, IL2RG, SLC24A2, KISS1R, AKT1S1, UTS2, OR4C15, ZBTB16, PHKA1, ALOX5, DUSP2, NFKB2, DHX30, ZAN,
GSN, ENTPD2, CLDN20, KCNJ3, MAP3K10, KCNG4, TFF2, TFB1M, APOL4, GPR26, RHOF, TMPRSS11A, FAM110A, ZSCAN4, SSH3, ZNF205, ZNF77, HEBP2, MAP3K9, EPN3, LHFPL1, PKLR, PITX3, LIG1, NXNL1,
GUCY2D, RNF17, MLYCD, RFFL, PIAS4, ARHGEF3, ADPRH, CLDN18, ISOC1, LOXL4, AP1S3, XRRA1, HAGH, PTRH1, TACSTD2, RBPJL, RHPN1, ADAMTS18, OR51B2, NOS3, RTKN, TMEM125, ANKK1, NOS1AP, HEBP1,
DPP10, LYRM1, RNF128, PLA2G6, NOD2, LMO3, RFXAP, ZNF230, CD274, PHYHIP, TSSK4, SAG, CALML5, ITIH2, ERF, KNG1, MLLT3, SLC39A2, SP5, PKD2L2, SP2, NHERF1, OVOL2, KLF9, C6,
CNTN6, ADCY4, CGN, OR5AR1, RAG2, HMGCS2, GPR174, PTPRT, MOGAT3, SERPINA10, FAAH, SMC1B, PIP4K2C, SMPD3, APPL1, BLNK, FLNB, ITGAX, EPHA8, KRTAP19-4, BCL2L1, PAFAH1B3, OR10X1, INTS6L, SLC5A4,
UMOD, LNPEP, CLPTM1, PPP3R2, CLEC12A, MMP15, GDPD4, LOXHD1, RND1, EFS, OR4C11, SLC47A2, GOLGA1, PROM1, HIP1R, TP53, ASF1A, SLAMF7, WFDC2, PITX1, GUCY2F, CHST9, PGLYRP1, DAOA, ASCL3,
RHAG, ATP6V1B2, S100A12, C1RL, ABCB11, AQP8, TSPAN33, SPTBN4, MIPEP, ANK3, LAD1, GPR61, DSCAML1, OLIG1, KRTAP12-1, FGF9, ENTPD3, SCNN1B, COG3, TJP3, JOSD2, DENND4B, ALAD, OTUD7A, PRG4,
OMG, ZNF544, G6PC2, CHGA, MS4A2, TRIM55, CNGA2, WWC1, C4BPA, RGS3, VSNL1, WDR49, WFDC11, RPL18, ZC3H13, ABCA13, SLC37A2, MC3R, BATF, QRICH1, INSM2, PCSK4, SLC2A9, ZNF350, GNB1L,
USP3, PON3, SEMA4A, KCNK18, RGS18, TMPRSS6, SMTN, SLC16A14, MYRIP, LRP5L, KIF20A, SPG7, LIMK2, AFTPH, KRT1, DOK7, DYDC2, GPC3, CYP19A1, ZSCAN16, TNFRSF10A, PSMA8, CTNND1, FBXO31, BEST4,
RHOD, GALNT6, ANXA13, RFX1, SV2B, OR2B6, ATN1, KBTBD8, ATP1A4, OSGIN1, SPMAP2, FRAT2, ACSL5, TLCD1, IGSF6, EPHB6, TCP10L, TAS2R60, MOCOS, GPC4, SCGB2A2, KRT23, DNMT3L, PTGDR, STK4,
FOXQ1, TNFSF8, SHTN1, NOXO1, CLCN2, PIP5K1B, PRRG4, APOA5, MIP, BHMT, CCDC83, NUDT18, PTK6, TM7SF2, PNLIPRP1, KCNS1, CLCN7, MYO5B, MPPED2, TEKTL1, ITGB7, ANKRD53, PFKFB2, DUOX1, ATF5,
ASAH1, GGA1, BBS1, RND2, MED4, ETFB, SREBF2, MDFI, VN1R2, MAML3, PRF1, UBASH3A, DAPP1, DSCR4, TM6SF1, MMP1, NAT2, ARX, HS6ST2, ODF1, ALOXE3, BLOC1S3, ANGPTL2, ADCY8, RORC,
PAN3, TERT, PDSS2, WFIKKN2, OR1A1, TMEM100, DPYS, HTR3B, SLC6A13, CCDC12, SFMBT1, SRRM2, FAM20B, FGF20, OR6M1, SLC34A2, SLC66A2, SBNO1, TDRKH, EDA, PCYT1B, FA2H, HOXC8, LSR, NNAT,
RTP3, DHRS2, CLDN4, OR1Q1, RPL3L, CD22, VMA22, GLRA3, JAKMIP2, OR1L1, LCP1, DUSP23, TXNDC8, SCG3, MTIF3, KRT75, ST6GALNAC1, MYOZ1, DELEC1, MSTN, CCL24, RASSF6, CNDP2, LAMA5, OVCH1,
RAB33A, TLR4, PRSS22, RHOV, OR51B6, BARX2, ASB16, GRHL3, DENND2D, ATP8B1, TOR2A, GABRA6, ZNF454, DNAH7, CLEC4A, FOXA2, SLC4A10, MMP12, KIAA0319, XPR1, MTSS1, SCAMP4, IRX5, POU2AF1, CAPN10,
RFK, HAPLN4, NLRP9, RNPEP, TCF25, OR10R2, YEATS4, GC, GLS2, TC2N, FAAH2, PICK1, NUP62CL, TRIM33, OR5I1, HOMEZ, TCF21, ACBD4, DGKH, OR9K2, ANKRD22, OR4K14, SCN10A, EDA2R, ALPK3,
LITAF, HSD17B3, CCDC38, RNASE11, PRM3, PELI2, PRKAA2, CCDC140, OR9Q2, HSPA4L, HTR3A, SEZ6, HSH2D, SERINC5, ICA1, HCRTR1, EPB41L4A, CPT2, TNFSF14, GYS1, GABRD, ART4, TM4SF5, SNAPC4, CDH1,
RBL2, TMEM61, TMPRSS13, FBXO3, RHOA, PCSK6, AKAP3, OVGP1, FZD8, SACK1H, TFF1, DRC7, DALRD3, EEIG1, CCL1, IL36R, EFNA1, TRAF4, MAK, RAPGEF3, PDE6C, SLAMF1, FAIM2, ADA2, HNF4A,
TTC29, OR5AC2, NECTIN4, LACRT, RBP2, CRYBA2, CADPS, VIP, IL26, CATSPER1, PLAC1, ZNF446, JUP, MTMR6, CBLC, LMO2, ARHGAP9, HYAL4, ARSF, NTF3, SERGEF, CLECL1, CABLES1, TESK2, PIGS,
CYP2R1, OR11H6, STAP2, ANKZF1, ABI3, SYNE2, NR0B2, LARS2, KCNK9, OR10K2, SOX3, CNTN1, INSIG2, SLC6A14, LIPH, SCIN, MAPK4, TMEM154, OAS3, GRM1, ZPBP, CLCN1, KIF5B, TSPYL1, CEP250,
RAET1E, CCDC116, AFDN, NR4A1, GLYAT, CELSR2, LYPD4, RNF43, SLC38A4, EREG, HTR2C, EXOSC5, ARVCF, RNPEPL1, GDF15, DOCK8, CDK10, RHOH, CXCL10, ACP3, TGFA, CCDC70, OR13F1, TMPRSS9, LY75,
ANAPC5, TAF7L, PLEKHH3, CRYGN, RPS6KB2, PAX5, B9D2, KCNK13, SEC11C, SSX2IP, MARF1, TUBA4A, LNX1, SPATA12, TBC1D22B, CCDC51, FRMD7, FAM47B, MSRA, MTHFD2L, BSPRY, CHMP1A, CIITA, PNPO, CYP2C8,
BTC, TLX1, MXI1, DYNLT5, MED21, KMT5B, MYO1A, ACTR8, DSG1, CD200R1, FRMPD1, PLAAT2, CIAO3, PGLYRP2, XK, MYORG, OR1D4, HABP2, POLR3A, GRIK3, ACOX2, LRATD2, CACNA1E, IRAK4, GDA,
FGF23, BTBD9, HEXIM1, ZNF668, ZNF224, MYB, RFX4, SLC5A2, KAAG1, ELMO3, ITK, CDX2, RELN, RASAL1, CD244, WNK1, GKN1, RUVBL2, CACNA1S, ZNF473, ARFGEF3, SERPINB8, RNF32, HEXIM2, ZNF395,
RAB26, TIE1, TREML2, SH3TC1, MYH11, MKX, CCL23, EIF3CL, DUSP5, ANKRD35, ATP2C2, MINDY1, KCNQ4, FOXA3, EAF2, ERBB4, ITM2B, OSBPL10, SLC26A7, GPR160, SP6, MESP1, FADS6, FGF13, FGFR1OP2,
MBP, ITGB6, FOS, PDGFB, ACP6, ERC2, ELF5, IL17RE, CCNF, IHH, NEUROG1, MAPK15, PIK3CB, LMTK2, ZMYND8, ABCA12, GJB1, ATP1A1, JSRP1, ANKS1B, IRAG1, DUSP26, EIF2B5, CLIC3, SACK1E,
ABCD2, KLK14, KLF8, HLA-DRA, PTGS1, FUT3, SYNPR, RBM15B, KCND2, INTS5, KCNK4, LRRTM2, PIGO, COG6, WNT7B, KDELR1, OR52N4, APOH, LONRF3, GRIN2A, KLHL34, LRCH4, OR1L4, COX7A1, CKMT2,
TSC22D1, GALK2, NHERF4, OR5AN1, RAB11A, ADAMTSL3, FOXA1, FGB, DEK, PRDM13, LDB3, CDH20, OPLAH, GPRC5D, AFG2B, SLMAP, PRUNE2, GCHFR, CARD9, ZNF543, ETNK1, TULP1, PEX1, UNC13D, ZNF551,
MC4R, DHRS12, DSG2, CDC42EP2, NISCH, SLC25A4, DHCR7, ZNF460, CLDN12, S100P, PTPRB, TRPV3, ESR2, PRAM1, RAB3D, OTP, ALDH16A1, ZNF17, CPS1, H3-4, TRIM40, KRT15, PUS7L, ALOX12B, HECA,
SLAMF6, DARS2, STRN4, MLLT6, ZBTB47, CD302, EDN2, ZNF671, NUDT9, CAPN9, NOL3, CRABP2, ZNF485, SALL4, ROBO4, FAM3B, CACNA2D3, ZNF660, PLA2G12B, BAZ1A, WASL, AQP4, CRYM, SRMS, CDKN1B,
MMP21, VGLL1, TBX6, USP50, STRBP, TM4SF20, GRM3, CNTNAP4, ESRRG, MB, BTG4, MYO18A, EGR4, SLC44A5, DMRT2, XIRP1, TMEM71, PNLDC1, SYMPK, EIF5B, RPS6KA5, HSD17B13, ABCC11, CLDN16, CLDN8,
CA9, TMEM132E, TSGA13, TSC22D3, BAIAP2L2, SLC67A2, KCNK10, DBX2, CRYAA, RNF125, HEMK1, SIAH2, TMEM54, TKT, FOXO4, BNIPL, SOX6, PYDC1, CADM4, ZFPM2, FOXI1, CLCA1, MBL2, STK38L, OTX1,
BEST3, LYG2, KLHL32, DQX1, NEK8, ACTL7A, HSD3B2, GPX2, LRRCC1, CDYL2, IL12A, LYZ, MAP3K5, CD48, NSMCE1, GPR171, TTC22, MAPT, CREB3L3, SDCBP2, NKX6-2, APOBEC4, RBM6, NSD2, RASGRP1,
GRIN2D, SPATA8, TRIM28, FES, DBNDD1, TFF3, INSM1, NGFR, B3GNT3, GPR62, MAP3K4, PAXIP1, PUM1, TRIM29, KCTD14, CLIP1, RSPH14, TPCN1, TRH, PARP3, HRH4, GDPD3, PNPLA5, KPTN, FGD3,
EP400, SEMG2, ADAMTS19, VSIG1, SERTAD1, AQP2, CNMD, CREG1, OR6C76, CCR9, SRPK3, STEAP4, MYOZ2, EGFL6, GLIPR1L1, TNS1, SLC22A16, GPA33, TMEM144, CARD14, XPC, CHI3L1, FGFR2, DBH, OR1L3,
EGLN3, ADAD2, SRY, ITLN1, TRPV6, EPB41L3, MOS, P2RY6, GATM, KLF1, CIB3, GNMT, SLC15A2, CES3, TLCD3B, TGM2, SLCO1B3, AQP3, BCKDK, B4GALNT2, SIAH1, CYP4X1, SLC14A2, ATP13A4, ZNF80,
DNAAF4, ABCG1, KLK13, DNALI1, AMDHD2, RIMS1, DNASE1, SPDEF, PADI2, RP1, SAMD4B, GNL3, CYP24A1, ATG9B, S100A8, MRPS9, NELL2, SEMA3B, CKAP2, AGMAT, REPS2, CILP2, F7, RAC2, CA3,
IL18, STK31, PRKAG3, CFAP53, KRT9, FBXO25, CACNG2, UNG, IGLV3-25, OAS1, CACNA1D, KRT10, CYP4F11, IGFBP5, HEATR4, ATXN7L2, CIDEB, STEAP2, TMEM139, SORBS1, PYCARD, GAB2, TTC9B, ZNF750, RUNDC3B,
KLF5, GHRHR, CYP4B1, IKZF1, DLEU7, ACAD10, IL1RN, MYEOV, TEX13A, GHDC, CA2, SLC14A1, TMEM45B, POF1B, SLC24A3, MFAP3L, GJA4, TUSC2, RAD9A, GLYATL2, TSHZ2, CCL28, ALK, PLEKHB1, PDLIM4,
PRPF19, AMBP, KRT4, CCDC71, TENT4B, PPY2P, EPGN, PIGQ, TMPRSS4, RGS16, LMBRD1, CYP3A5, SLC7A8, CNTD1, CAMKK1, HSD3B7, ZHX2, MALL, MS4A7, PAK6, LRRC4, GOLT1A, CABP1, CALB1, CHDH,
RRAD, CEACAM5, MTMR8, CELSR1, UPP2, SULT2B1, SERPINB5, CMYA5, RHOT2, CACNG8, PARD3, TESC, THBD, ILDR1, GATAD2B, HOXB2, ZNF575, CAVIN2, ATP8A1, CLCA4, SLC1A6, CLCA2, RPAP1, FOXP1, KLK6,
TMC5, GMFG, SIDT1, RPH3AL, ZNF556, CTBP2, ANXA9, CEACAM6, TDRD5, FREM2, ALDOC, AGR2, MCTP2, TFCP2L1, AURKC, CNN1, ATP6V0A4, SYK, FLRT3, TRAF1, XBP1, GGT6, DTNA, PKP1, CLDN3,
CREB3L4, LCN2, AZGP1, ADGRV1, CAPN13, PDE3B, ADGRF1

Gene set: MDAMB157
disease: carcinoma (mammary gland primary) (Cell Line Ontology, CLO_0007632)
